Organism: Homo sapiens
Source: Enrichr library Rummagene transcription factors
Set type: gene sets mined from supplementary tables of open-access papers
Resource: https://rummagene.com/

Genes (41):
ADAD1, ADCY2, ADCY6, CASZ1, CDH26, CDYL2, CFAP299, CRTC3, CUL2, DMD, ERAL1, ERBB3, ERBB4, FAM13C, FNDC3B, FPR1, FPR2, FPR3, GRIA4, HUWE1, IDH1, KIAA0319L, KIF5A, MAPRE2, MTPAP,
MYLK, NTSR1, PCDHB13, PCDHB3, PCDHB8, PKD2, POSTN, PRMT8, RBM43, RNF182, RNF213, SEPTIN6, SLTM, TRPS1, UTRN, XRCC5

Gene list: PMC4392212-gutjnl-2013-306620-s9.pdf-12-SETDB1 SETDB1
Study: PMC4392212
